microRNA set: peptide secretion (GO:0002790)
Species: Mus musculus
Database: miEAA, GO Annotations indirect mature

microRNAs (11):
- mmu-miR-144-3p
- mmu-miR-17-5p
- mmu-miR-223-3p
- mmu-miR-26a-5p
- mmu-miR-301b-3p
- mmu-miR-33-3p
- mmu-miR-33-5p
- mmu-miR-340-5p
- mmu-miR-425-5p
- mmu-miR-758-3p
- mmu-miR-9-5p
